krt15
Homo sapiens, Harmonizome dataset GeneRIF Biological Term Annotations

keratin 15, type I. The protein encoded by this gene is a member of the keratin gene family. The keratins are intermediate filament proteins responsible for the structural integrity of epithelial cells and are subdivided into cytokeratins and hair keratins. Most of the type I cytokeratins consist of acidic proteins which are arranged in pairs of heterotypic keratin chains and are clustered in a region on chromosome 17q21.2. [provided by RefSeq, Jul 2008] (NCBI Entrez Gene Database, 3866)

Set type: biological term
Association: gene-biological term associations from literature-supported statements describing functions of genes
Measurement: association by literature curation

Genes (5):
- HOXB13 (homeobox B13)
- TCN1 (transcobalamin 1)
- KRT15 (keratin 15)
- CD34 (CD34 molecule)
- CD200 (CD200 molecule)
